Gene set: cell periphery
Species: Homo sapiens
Database: Harmonizome dataset GO Cellular Component Annotations 2015
Description: The part of a cell encompassing the cell cortex, the plasma membrane, and any external encapsulating structures. (Gene Ontology, GO_0071944)
Link: http://amigo.geneontology.org/amigo/term/GO:0071944
Set type: cellular component

Genes (27):
ACTG2, AGAP3, AXIN1, BCAS3, CIB1, CTNNB1, EZR, FUT4, ITGA3, ITGB1BP1, KRT14, KRT17, KRT18, KRT19, MSN, MYO1B, NHERF1, NID1, NKD2, PANK1, PRKCE, RAC3, RDX, SNORC, STK26,
THSD1, TUBB3
